Gene list: GARP complex
Organism: Homo sapiens
Source: Enrichr library Jensen COMPARTMENTS
Set type: proteins located in a subcellular compartment
Resource: http://compartments.jensenlab.org/

Genes (137):
- VPS16 (VPS16 core subunit of CORVET and HOPS complexes)
- E2F5 (E2F transcription factor 5)
- IRF4 (interferon regulatory factor 4)
- SACM1L (SAC1 like phosphatidylinositide phosphatase)
- CD70 (CD70 molecule)
- COG4 (component of oligomeric golgi complex 4)
- FOXP3 (forkhead box P3)
- STX16 (syntaxin 16)
- DIO2 (iodothyronine deiodinase 2)
- LAMC2 (laminin subunit gamma 2)
- CCR9 (C-C motif chemokine receptor 9)
- FURIN (furin, paired basic amino acid cleaving enzyme)
- MTAP (methylthioadenosine phosphorylase)
- THEMIS2 (thymocyte selection associated family member 2)
- ATP6V0A2 (ATPase H+ transporting V0 subunit a2)
- GRIP1 (glutamate receptor interacting protein 1)
- VPS52 (VPS52 subunit of GARP complex)
- ARL3 (ARF like GTPase 3)
- GRK4 (G protein-coupled receptor kinase 4)
- CTTN (cortactin)
- EMSY (EMSY transcriptional repressor, BRCA2 interacting)
- LPP (LIM domain containing preferred translocation partner in lipoma)
- SH2B3 (SH2B adaptor protein 3)
- FGR (FGR proto-oncogene, Src family tyrosine kinase)
- IL2 (interleukin 2)
- VPS53 (VPS53 subunit of GARP complex)
- DPY19L2 (dpy-19 like 2)
- FGF4 (fibroblast growth factor 4)
- PHOX2A (paired like homeobox 2A)
- ACKR2 (atypical chemokine receptor 2)
- CDKN2A (cyclin dependent kinase inhibitor 2A)
- ITGAE (integrin subunit alpha E)
- KRTAP5-9 (keratin associated protein 5-9)
- RER1 (retention in endoplasmic reticulum sorting receptor 1)
- AURKA (aurora kinase A)
- ZNF787 (zinc finger protein 787)
- VTI1A (vesicle transport through interaction with t-SNAREs 1A)
- GZMB (granzyme B)
- CRX (cone-rod homeobox)
- MATN3 (matrilin 3)
- CHMP2A (charged multivesicular body protein 2A)
- TMEM87A (transmembrane protein 87A)
- ATR (ATR checkpoint kinase)
- SLC13A2 (solute carrier family 13 member 2)
- BMP5 (bone morphogenetic protein 5)
- WRNIP1 (WRN helicase interacting protein 1)
- PHF19 (PHD finger protein 19)
- TNFRSF1B (TNF receptor superfamily member 1B)
- FGF3 (fibroblast growth factor 3)
- VPS54 (VPS54 subunit of GARP complex)
- TNRC6A (trinucleotide repeat containing adaptor 6A)
- EXOC3 (exocyst complex component 3)
- EXT1 (exostosin glycosyltransferase 1)
- SLC13A5 (solute carrier family 13 member 5)
- ARFRP1 (ARF related protein 1)
- VAMP4 (vesicle associated membrane protein 4)
- ABCA4 (ATP binding cassette subfamily A member 4)
- ROM1 (retinal outer segment membrane protein 1)
- ITGB8 (integrin subunit beta 8)
- TNFRSF4 (TNF receptor superfamily member 4)
- VTI1B (vesicle transport through interaction with t-SNAREs 1B)
- PIK3CA (phosphatidylinositol-4,5-bisphosphate 3-kinase catalytic subunit alpha)
- IL17C (interleukin 17C)
- NRL (neural retina leucine zipper)
- VPS26A (VPS26 retromer complex component A)
- GDF5 (growth differentiation factor 5)
- IDO1 (indoleamine 2,3-dioxygenase 1)
- LGMN (legumain)
- CLIP2 (CAP-Gly domain containing linker protein 2)
- GPR18 (G protein-coupled receptor 18)
- CD53 (CD53 molecule)
- ENTPD1 (ectonucleoside triphosphate diphosphohydrolase 1)
- APPL1 (adaptor protein, phosphotyrosine interacting with PH domain and leucine zipper 1)
- KLRG1 (killer cell lectin like receptor G1)
- ATXN2 (ataxin 2)
- MYCL (MYCL proto-oncogene, bHLH transcription factor)
- ATP6V0A1 (ATPase H+ transporting V0 subunit a1)
- CTLA4 (cytotoxic T-lymphocyte associated protein 4)
- ATG13 (autophagy related 13)
- ARL5A (ARF like GTPase 5A)
- PRPH2 (peripherin 2)
- MAP2K5 (mitogen-activated protein kinase kinase 5)
- ICOS (inducible T cell costimulator)
- BRCA2 (BRCA2 DNA repair associated)
- IL17A (interleukin 17A)
- PSMD6 (proteasome 26S subunit, non-ATPase 6)
- SCOC (short coiled-coil protein)
- ARFIP2 (ARF interacting protein 2)
- HIC1 (HIC ZBTB transcriptional repressor 1)
- TERC (telomerase RNA component)
- H3-3B (H3.3 histone B)
- IL25 (interleukin 25)
- IL7R (interleukin 7 receptor)
- UGGT1 (UDP-glucose glycoprotein glucosyltransferase 1)
- RINT1 (RAD50 interactor 1)
- SNX4 (sorting nexin 4)
- TGFB1 (transforming growth factor beta 1)
- CNGB1 (cyclic nucleotide gated channel subunit beta 1)
- TCIRG1 (T cell immune regulator 1, ATPase H+ transporting V0 subunit a3)
- TRIM24 (tripartite motif containing 24)
- BACH2 (BACH transcriptional regulator 2)
- ZNF217 (zinc finger protein 217)
- TMEM87B (transmembrane protein 87B)
- DNAJC2 (DnaJ heat shock protein family (Hsp40) member C2)
- CD8A (CD8 subunit alpha)
- LRRC32 (leucine rich repeat containing 32)
- STX6 (syntaxin 6)
- BLTP3B (bridge-like lipid transfer protein family member 3B)
- LLGL1 (LLGL scribble cell polarity complex component 1)
- CNGA1 (cyclic nucleotide gated channel subunit alpha 1)
- EIPR1 (EARP complex and GARP complex interacting protein 1)
- PYGM (glycogen phosphorylase, muscle associated)
- MYO7A (myosin VIIA)
- SCFD1 (sec1 family domain containing 1)
- UVRAG (UV radiation resistance associated)
- INO80B (INO80 complex subunit B)
- ARL5B (ARF like GTPase 5B)
- ERGIC3 (ERGIC and golgi 3)
- RBFOX1 (RNA binding fox-1 homolog 1)
- ACOXL (acyl-CoA oxidase like)
- CD4 (CD4 molecule)
- LRG1 (leucine rich alpha-2-glycoprotein 1)
- SEPSECS (Sep (O-phosphoserine) tRNA:Sec (selenocysteine) tRNA synthase)
- STX10 (syntaxin 10)
- HSPA2 (heat shock protein family A (Hsp70) member 2)
- MTF2 (metal response element binding transcription factor 2)
- NDFIP1 (Nedd4 family interacting protein 1)
- RGS11 (regulator of G protein signaling 11)
- VPS51 (VPS51 subunit of GARP complex)
- ZW10 (zw10 kinetochore protein)
- CLNS1A (chloride nucleotide-sensitive channel 1A)
- IL10 (interleukin 10)
- ASPN (asporin)
- MEIS1 (Meis homeobox 1)
- H3-3A (H3.3 histone A)
- LAG3 (lymphocyte activating 3)
- CCR5 (C-C motif chemokine receptor 5)
